GO term: negative regulation of exocytosis
Species: Canis lupus familiaris
Database: Gene Ontology annotations
Description: Any process that stops, prevents, or reduces the frequency, rate or extent of exocytosis.
Identifier: GO:0045920
Synonyms: down regulation of exocytosis; down-regulation of exocytosis; downregulation of exocytosis
Parent terms: is a regulation of exocytosis; is a negative regulation of secretion by cell
Regulates: negatively regulates exocytosis
Child terms with annotated genes: negative regulation of regulated secretory pathway (5); negative regulation of constitutive secretory pathway (1); negative regulation of exosomal secretion (1)
Aspect: biological process
Evidence codes: IBA biological aspect of ancestor; IEA electronic annotation

Genes annotated directly (3):
- SNCA (synuclein alpha): involved in, IEA
- ANXA1 (annexin A1): involved in, IEA
- IL1RAPL1 (interleukin 1 receptor accessory protein like 1): involved in, IBA; IEA

Further genes annotated to more specific terms (7):
CBARP, CCR2, PRKN, RAB33B, RAP1A, SPI1, STXBP3
